# RELA (RELA proto-oncogene, NF-kB subunit) (part 13 of 15)

Organism: Homo sapiens
Source: GTRD 20.06
Method: at least one ChIP-seq meta-cluster of the factor in the promoter, -1000 to +100 bp from the transcription start site

Bound genes, continued:
RAB19, RAB1A, RAB1B, RAB20, RAB21, RAB22A, RAB23, RAB24, RAB25, RAB26, RAB27A, RAB27B, RAB28, RAB29, RAB2A, RAB2B, RAB30, RAB30-DT, RAB31, RAB32, RAB33A, RAB33B, RAB33B-AS1, RAB34, RAB35,
RAB35-AS1, RAB36, RAB37, RAB38, RAB39A, RAB39B, RAB3A, RAB3B, RAB3C, RAB3D, RAB3GAP1, RAB3GAP2, RAB3IL1, RAB3IP, RAB3IP-DT, RAB40A, RAB40AL, RAB40B, RAB40C, RAB41, RAB42, RAB43, RAB4A, RAB4A-AS1, RAB4B,
RAB5A, RAB5B, RAB5C, RAB5IF, RAB6A, RAB6B, RAB6C, RAB6C-AS1, RAB7A, RAB7B, RAB8A, RAB8B, RAB9A, RAB9B, RAB9BP1, RABAC1, RABEP1, RABEP2, RABEPK, RABEPKP1, RABGAP1, RABGAP1L, RABGAP1L-AS1, RABGAP1L-DT, RABGEF1,
RABGEF1P1, RABGEF1P2, RABGGTA, RABGGTB, RABIF, RABL2A, RABL2B, RABL3, RABL6, RAC1, RAC1P7, RAC2, RAC3, RACGAP1, RACK1, RACK1P2, RACK1P3, RAD1, RAD17, RAD18, RAD21, RAD21-AS1, RAD21L1, RAD23A, RAD23B,
RAD50, RAD51, RAD51-AS1, RAD51AP1, RAD51AP2, RAD51B, RAD51C, RAD51D, RAD52, RAD54B, RAD54L, RAD54L2, RAD9A, RAD9B, RADIL, RADX, RAE1, RAET1E, RAET1E-AS1, RAET1G, RAET1K, RAET1L, RAF1, RAG1, RAG2,
RAI1, RAI1-AS1, RAI14, RAI2, RALA, RALB, RALBP1, RALGAPA1, RALGAPA1P1, RALGAPA2, RALGAPB, RALGDS, RALGPS1, RALGPS2, RALY, RALYL, RAMAC, RAMACL, RAMP1, RAMP2, RAMP2-AS1, RAMP3, RAN, RANBP1, RANBP10,
RANBP17, RANBP2, RANBP3, RANBP3-DT, RANBP3L, RANBP6, RANBP9, RANGAP1, RANGRF, RAP1A, RAP1B, RAP1GAP, RAP1GAP2, RAP1GAP2-AS1, RAP1GDS1, RAP2A, RAP2B, RAP2C, RAP2C-AS1, RAP2CP1, RAPGEF1, RAPGEF2, RAPGEF3, RAPGEF4, RAPGEF4-AS1,
RAPGEF5, RAPGEF6, RAPGEFL1, RAPH1, RAPSN, RARA, RARB, RARG, RARRES1, RARRES2, RARRES2P10, RARRES2P6, RARRES2P9, RARS1, RARS2, RASA1, RASA2, RASA2-IT1, RASA3, RASA4, RASAL1, RASAL2, RASAL2-AS1, RASAL3, RASD1,
RASD2, RASEF, RASGEF1A, RASGEF1B, RASGEF1C, RASGRF1, RASGRF1-AS1, RASGRF2, RASGRP1, RASGRP2, RASGRP3, RASGRP4, RASIP1, RASL10A, RASL10B, RASL11A, RASL11B, RASL12, RASSF1, RASSF1-AS1, RASSF10, RASSF2, RASSF3, RASSF3-AS1, RASSF4,
RASSF5, RASSF6, RASSF7, RASSF8, RASSF8-AS1, RASSF9, RAVER1, RAVER2, RAX, RB1, RB1-DT, RB1CC1, RBAK, RBAK-RBAKDN, RBAKDN, RBBP4, RBBP5, RBBP6, RBBP7, RBBP8, RBBP8-AS1, RBBP8NL, RBBP9, RBCK1, RBFA,
RBFADN, RBFOX1, RBFOX2, RBFOX3, RBIS, RBKS, RBL1, RBL2, RBM10, RBM11, RBM11P1, RBM12, RBM12B, RBM12B-AS1, RBM12B-DT, RBM14, RBM14-RBM4, RBM15, RBM15-AS1, RBM15B, RBM17, RBM18, RBM19, RBM20, RBM22,
RBM22P13, RBM22P4, RBM23, RBM24, RBM25, RBM26, RBM26-AS1, RBM27, RBM27-POU4F3, RBM28, RBM3, RBM33, RBM33-DT, RBM34, RBM38, RBM39, RBM39P1, RBM4, RBM41, RBM42, RBM43, RBM44, RBM45, RBM46-AS1, RBM47,
RBM47-AS1, RBM48, RBM4B, RBM5, RBM6, RBM7, RBM8A, RBMS1, RBMS2, RBMS3, RBMS3-AS3, RBMX, RBMX2, RBMXL1, RBMXL2, RBMY2JP, RBMY2MP, RBP1, RBP2, RBP4, RBP5, RBP7, RBPJ, RBPJL, RBPMS,
RBPMS-AS1, RBPMS2, RBSN, RBX1, RC3H1, RC3H1-DT, RC3H2, RCAN1, RCAN2, RCAN2-DT, RCAN3, RCBTB1, RCBTB2, RCC1, RCC1L, RCC2, RCC2-AS1, RCC2P4, RCC2P8, RCCD1, RCE1, RCHY1, RCL1, RCN1, RCN2,
RCN3, RCOR1, RCOR2, RCOR3, RCSD1, RCVRN, RD3, RD3L, RDH10, RDH10-AS1, RDH11, RDH12, RDH13, RDH14, RDH16, RDH5, RDH8, RDM1, RDM1P5, RDUR, RDX, REC114, REC8, RECK, RECQL,
RECQL4, RECQL5, REDIC1, REELD1, REEP1, REEP2, REEP3, REEP4, REEP5, REEP6, REG1A, REG1B, REG4, REL, REL-DT, RELA, RELB, RELCH, RELL1, RELL2, RELN, RELT, REM1, REM2, REN,
RENBP, REPIN1, REPIN1-AS1, REPS1, REPS2, RER1, RERE, RERG, RERG-AS1, RERGL, RESF1, RESP18, REST, RET, RETREG1, RETREG1-AS1, RETREG2, RETREG3, RETSAT, REV1, REV3L, REX1BD, REXO1, REXO2, REXO4,
REXO5, RF02164, RFC1, RFC2, RFC3, RFC3P1, RFC4, RFC5, RFESD, RFFL, RFK, RFKP2, RFNG, RFPL2, RFPL3, RFPL3S, RFPL4AP1, RFT1, RFTN1, RFWD3, RFX1, RFX2, RFX2-AS1, RFX3, RFX4,
RFX5, RFX5-AS1, RFX7, RFX8, RFXANK, RFXAP, RGCC, RGL1, RGL2, RGL3, RGL4, RGMA, RGMB, RGMB-AS1, RGP1, RGPD3, RGPD8, RGR, RGS1, RGS10, RGS11, RGS12, RGS13, RGS14, RGS16,
RGS17, RGS18, RGS19, RGS2, RGS20, RGS21, RGS22, RGS3, RGS4, RGS5, RGS5-AS1, RGS6, RGS7, RGS8, RGS9, RGS9BP, RGSL1, RHAG, RHBDD1, RHBDD2, RHBDD3, RHBDF1, RHBDF2, RHBDL1, RHBDL2,
RHBDL3, RHBG, RHCE, RHCG, RHEB, RHEBL1, RHEX, RHNO1, RHO, RHOA, RHOB, RHOBTB1, RHOBTB2, RHOBTB2-AS1, RHOBTB3, RHOC, RHOD, RHOF, RHOG, RHOH, RHOJ, RHOQ, RHOT1, RHOT1P1, RHOT2,
RHOU, RHOV, RHOXF1P1, RHOXF1P2, RHPN1, RHPN1-AS1, RHPN2, RIBC1, RIBC2, RIC1, RIC3, RIC3-DT, RIC8A, RIC8B, RICTOR, RIDA, RIDAP1, RIF1, RIGI, RIIAD1, RILP, RILPL1, RILPL2, RIMBP2, RIMKLA,
RIMKLB, RIMOC1, RIMS1, RIMS2, RIMS3, RIMS4, RIN1, RIN2, RIN3, RING1, RINL, RINT1, RIOK1, RIOK2, RIOK3, RIOX1, RIOX2, RIPK1, RIPK2, RIPK3, RIPK4, RIPOR1, RIPOR2, RIPOR3, RIPOR3-AS1,
RIPPLY1, RIPPLY2, RIPPLY3, RIT1, RITA1, RLBP1, RLF, RLIG1, RLIM, RLIMP1, RLIMP3, RLN2, RLN3, RMC1, RMDN1, RMDN2, RMDN3, RMI1, RMI2, RMND1, RMND5A, RMND5B, RMP24, RMP24P1, RMP64,
RMRP, RMST, RN7SK, RN7SKP10, RN7SKP100, RN7SKP103, RN7SKP109, RN7SKP11, RN7SKP110, RN7SKP111, RN7SKP112, RN7SKP114, RN7SKP115, RN7SKP116, RN7SKP119, RN7SKP122, RN7SKP123, RN7SKP125, RN7SKP127, RN7SKP128, RN7SKP134, RN7SKP136, RN7SKP141, RN7SKP144, RN7SKP151,
RN7SKP152, RN7SKP153, RN7SKP155, RN7SKP160, RN7SKP161, RN7SKP168, RN7SKP171, RN7SKP172, RN7SKP175, RN7SKP177, RN7SKP187, RN7SKP190, RN7SKP192, RN7SKP193, RN7SKP195, RN7SKP197, RN7SKP199, RN7SKP2, RN7SKP202, RN7SKP204, RN7SKP207, RN7SKP210, RN7SKP216, RN7SKP218, RN7SKP219,
RN7SKP22, RN7SKP223, RN7SKP225, RN7SKP226, RN7SKP23, RN7SKP231, RN7SKP232, RN7SKP234, RN7SKP235, RN7SKP236, RN7SKP241, RN7SKP242, RN7SKP244, RN7SKP247, RN7SKP248, RN7SKP252, RN7SKP253, RN7SKP254, RN7SKP258, RN7SKP260, RN7SKP266, RN7SKP270, RN7SKP276, RN7SKP278, RN7SKP281,
RN7SKP284, RN7SKP285, RN7SKP288, RN7SKP289, RN7SKP290, RN7SKP293, RN7SKP297, RN7SKP298, RN7SKP30, RN7SKP34, RN7SKP35, RN7SKP37, RN7SKP38, RN7SKP39, RN7SKP43, RN7SKP44, RN7SKP46, RN7SKP50, RN7SKP52, RN7SKP53, RN7SKP54, RN7SKP55, RN7SKP57, RN7SKP58, RN7SKP6,
RN7SKP60, RN7SKP61, RN7SKP62, RN7SKP68, RN7SKP7, RN7SKP70, RN7SKP72, RN7SKP73, RN7SKP75, RN7SKP76, RN7SKP8, RN7SKP81, RN7SKP89, RN7SKP9, RN7SKP91, RN7SKP92, RN7SKP94, RN7SKP97, RN7SL1, RN7SL105P, RN7SL107P, RN7SL108P, RN7SL111P, RN7SL113P, RN7SL116P,
RN7SL120P, RN7SL121P, RN7SL123P, RN7SL124P, RN7SL126P, RN7SL127P, RN7SL132P, RN7SL134P, RN7SL135P, RN7SL138P, RN7SL141P, RN7SL144P, RN7SL147P, RN7SL14P, RN7SL150P, RN7SL152P, RN7SL153P, RN7SL159P, RN7SL160P, RN7SL162P, RN7SL163P, RN7SL164P, RN7SL167P, RN7SL170P, RN7SL172P,
RN7SL173P, RN7SL176P, RN7SL177P, RN7SL181P, RN7SL184P, RN7SL186P, RN7SL187P, RN7SL189P, RN7SL18P, RN7SL193P, RN7SL198P, RN7SL2, RN7SL200P, RN7SL203P, RN7SL204P, RN7SL20P, RN7SL211P, RN7SL213P, RN7SL215P, RN7SL216P, RN7SL219P, RN7SL220P, RN7SL221P, RN7SL222P, RN7SL223P,
RN7SL228P, RN7SL229P, RN7SL230P, RN7SL236P, RN7SL237P, RN7SL239P, RN7SL23P, RN7SL241P, RN7SL242P, RN7SL244P, RN7SL246P, RN7SL250P, RN7SL251P, RN7SL254P, RN7SL259P, RN7SL25P, RN7SL260P, RN7SL265P, RN7SL266P, RN7SL269P, RN7SL26P, RN7SL272P, RN7SL273P, RN7SL274P, RN7SL288P,
RN7SL290P, RN7SL291P, RN7SL292P, RN7SL296P, RN7SL297P, RN7SL299P, RN7SL3, RN7SL300P, RN7SL302P, RN7SL303P, RN7SL306P, RN7SL307P, RN7SL308P, RN7SL309P, RN7SL30P, RN7SL322P, RN7SL326P, RN7SL328P, RN7SL329P, RN7SL32P, RN7SL330P, RN7SL333P, RN7SL337P, RN7SL339P, RN7SL341P,
RN7SL346P, RN7SL350P, RN7SL353P, RN7SL356P, RN7SL359P, RN7SL35P, RN7SL363P, RN7SL36P, RN7SL371P, RN7SL372P, RN7SL375P, RN7SL377P, RN7SL378P, RN7SL37P, RN7SL380P, RN7SL381P, RN7SL382P, RN7SL383P, RN7SL384P, RN7SL385P, RN7SL38P, RN7SL391P, RN7SL392P, RN7SL393P, RN7SL395P,
RN7SL397P, RN7SL398P, RN7SL399P, RN7SL39P, RN7SL402P, RN7SL405P, RN7SL408P, RN7SL411P, RN7SL415P, RN7SL416P, RN7SL417P, RN7SL418P, RN7SL419P, RN7SL41P, RN7SL420P, RN7SL423P, RN7SL424P, RN7SL42P, RN7SL430P, RN7SL432P, RN7SL435P, RN7SL440P, RN7SL442P, RN7SL443P, RN7SL444P,
RN7SL445P, RN7SL446P, RN7SL448P, RN7SL452P, RN7SL454P, RN7SL459P, RN7SL45P, RN7SL465P, RN7SL470P, RN7SL471P, RN7SL472P, RN7SL473P, RN7SL477P, RN7SL479P, RN7SL47P, RN7SL480P, RN7SL481P, RN7SL482P, RN7SL488P, RN7SL48P, RN7SL492P, RN7SL494P, RN7SL498P, RN7SL499P, RN7SL503P,
RN7SL504P, RN7SL505P, RN7SL509P, RN7SL50P, RN7SL510P, RN7SL513P, RN7SL516P, RN7SL517P, RN7SL519P, RN7SL51P, RN7SL520P, RN7SL521P, RN7SL523P, RN7SL524P, RN7SL525P, RN7SL52P, RN7SL531P, RN7SL541P, RN7SL543P, RN7SL546P, RN7SL549P, RN7SL552P, RN7SL553P, RN7SL555P, RN7SL563P,
RN7SL566P, RN7SL567P, RN7SL569P, RN7SL570P, RN7SL575P, RN7SL577P, RN7SL57P, RN7SL585P, RN7SL586P, RN7SL587P, RN7SL592P, RN7SL600P, RN7SL606P, RN7SL608P, RN7SL615P, RN7SL618P, RN7SL619P, RN7SL624P, RN7SL630P, RN7SL634P, RN7SL635P, RN7SL636P, RN7SL63P, RN7SL646P, RN7SL648P,
RN7SL652P, RN7SL653P, RN7SL654P, RN7SL655P, RN7SL657P, RN7SL65P, RN7SL665P, RN7SL666P, RN7SL66P, RN7SL672P, RN7SL677P, RN7SL680P, RN7SL683P, RN7SL684P, RN7SL685P, RN7SL688P, RN7SL68P, RN7SL692P, RN7SL698P, RN7SL704P, RN7SL708P, RN7SL711P, RN7SL716P, RN7SL720P, RN7SL726P,
RN7SL728P, RN7SL734P, RN7SL735P, RN7SL736P, RN7SL737P, RN7SL738P, RN7SL73P, RN7SL743P, RN7SL745P, RN7SL749P, RN7SL751P, RN7SL754P, RN7SL756P, RN7SL757P, RN7SL761P, RN7SL764P, RN7SL769P, RN7SL774P, RN7SL77P, RN7SL782P, RN7SL783P, RN7SL784P, RN7SL785P, RN7SL788P, RN7SL78P,
RN7SL790P, RN7SL791P, RN7SL792P, RN7SL798P, RN7SL800P, RN7SL801P, RN7SL804P, RN7SL810P, RN7SL811P, RN7SL813P, RN7SL817P, RN7SL820P, RN7SL823P, RN7SL826P, RN7SL827P, RN7SL828P, RN7SL832P, RN7SL833P, RN7SL834P, RN7SL836P, RN7SL837P, RN7SL838P, RN7SL845P, RN7SL849P, RN7SL850P,
RN7SL854P, RN7SL856P, RN7SL860P, RN7SL861P, RN7SL862P, RN7SL868P, RN7SL869P, RN7SL88P, RN7SL89P, RN7SL96P, RNA5-8SP2, RNA5-8SP5, RNA5S12, RNA5S17, RNA5S6, RNA5SP101, RNA5SP105, RNA5SP109, RNA5SP111, RNA5SP114, RNA5SP119, RNA5SP122, RNA5SP123, RNA5SP124, RNA5SP125,
RNA5SP130, RNA5SP132, RNA5SP139, RNA5SP140, RNA5SP144, RNA5SP146, RNA5SP147, RNA5SP152, RNA5SP155, RNA5SP158, RNA5SP159, RNA5SP160, RNA5SP162, RNA5SP168, RNA5SP170, RNA5SP175, RNA5SP179, RNA5SP18, RNA5SP180, RNA5SP181, RNA5SP183, RNA5SP184, RNA5SP185, RNA5SP187, RNA5SP19,
RNA5SP190, RNA5SP192, RNA5SP194, RNA5SP195, RNA5SP197, RNA5SP20, RNA5SP200, RNA5SP201, RNA5SP202, RNA5SP204, RNA5SP206, RNA5SP207, RNA5SP208, RNA5SP21, RNA5SP211, RNA5SP213, RNA5SP214, RNA5SP218, RNA5SP219, RNA5SP22, RNA5SP220, RNA5SP221, RNA5SP222, RNA5SP228, RNA5SP229,
RNA5SP232, RNA5SP233, RNA5SP237, RNA5SP238, RNA5SP240, RNA5SP241, RNA5SP242, RNA5SP243, RNA5SP245, RNA5SP246, RNA5SP249, RNA5SP250, RNA5SP258, RNA5SP260, RNA5SP272, RNA5SP274, RNA5SP278, RNA5SP280, RNA5SP283, RNA5SP284, RNA5SP286, RNA5SP29, RNA5SP290, RNA5SP293, RNA5SP294,
RNA5SP296, RNA5SP299, RNA5SP304, RNA5SP305, RNA5SP308, RNA5SP309, RNA5SP31, RNA5SP317, RNA5SP319, RNA5SP321, RNA5SP323, RNA5SP328, RNA5SP329, RNA5SP330, RNA5SP331, RNA5SP332, RNA5SP333, RNA5SP334, RNA5SP336, RNA5SP339, RNA5SP34, RNA5SP342, RNA5SP344, RNA5SP345, RNA5SP347,
RNA5SP351, RNA5SP353, RNA5SP354, RNA5SP356, RNA5SP359, RNA5SP361, RNA5SP362, RNA5SP363, RNA5SP367, RNA5SP368, RNA5SP37, RNA5SP371, RNA5SP372, RNA5SP373, RNA5SP377, RNA5SP379, RNA5SP38, RNA5SP383, RNA5SP390, RNA5SP392, RNA5SP395, RNA5SP40, RNA5SP401, RNA5SP402, RNA5SP403,
RNA5SP404, RNA5SP41, RNA5SP410, RNA5SP411, RNA5SP416, RNA5SP418, RNA5SP419, RNA5SP42, RNA5SP420, RNA5SP421, RNA5SP422, RNA5SP424, RNA5SP429, RNA5SP430, RNA5SP431, RNA5SP432, RNA5SP434, RNA5SP435, RNA5SP436, RNA5SP437, RNA5SP439, RNA5SP44, RNA5SP440, RNA5SP441, RNA5SP442,
RNA5SP445, RNA5SP448, RNA5SP449, RNA5SP450, RNA5SP453, RNA5SP456, RNA5SP458, RNA5SP46, RNA5SP460, RNA5SP463, RNA5SP470, RNA5SP474, RNA5SP475, RNA5SP476, RNA5SP478, RNA5SP481, RNA5SP486, RNA5SP487, RNA5SP488, RNA5SP490, RNA5SP492, RNA5SP493, RNA5SP496, RNA5SP497, RNA5SP498,
RNA5SP509, RNA5SP51, RNA5SP511, RNA5SP512, RNA5SP513, RNA5SP514, RNA5SP528, RNA5SP530, RNA5SP531, RNA5SP532, RNA5SP535, RNA5SP54, RNA5SP55, RNA5SP60, RNA5SP64, RNA5SP65, RNA5SP69, RNA5SP70, RNA5SP71, RNA5SP74, RNA5SP79, RNA5SP82, RNA5SP84, RNA5SP85, RNA5SP86,
RNA5SP88, RNA5SP89, RNA5SP95, RNA5SP96, RNASE1, RNASE10, RNASE11, RNASE11-AS1, RNASE12, RNASE2, RNASE4, RNASE6, RNASE7, RNASEH1, RNASEH1-DT, RNASEH1P2, RNASEH2A, RNASEH2B, RNASEH2C, RNASEK, RNASEK-C17orf49, RNASEL, RNASET2, RND1, RND2,
RND3, RNF10, RNF103, RNF103-CHMP3, RNF11, RNF111, RNF113A, RNF113B, RNF114, RNF115, RNF121, RNF122, RNF123, RNF125, RNF126, RNF128, RNF13, RNF130, RNF135, RNF138, RNF138P2, RNF139, RNF139-DT, RNF14, RNF141,
RNF144A, RNF144B, RNF145, RNF146, RNF149, RNF150, RNF152, RNF157, RNF157-AS1, RNF166, RNF167, RNF168, RNF169, RNF170, RNF175, RNF181, RNF182, RNF183, RNF185, RNF187, RNF19A, RNF19B, RNF2, RNF20, RNF207,
RNF212, RNF212-DT, RNF212B, RNF213, RNF213-AS1, RNF214, RNF215, RNF216, RNF216-IT1, RNF216P1, RNF217, RNF217-AS1, RNF220, RNF222, RNF223, RNF224, RNF225, RNF227, RNF24, RNF25, RNF26, RNF31, RNF32, RNF32-AS1, RNF32-DT,
RNF34, RNF38, RNF39, RNF4, RNF40, RNF41, RNF43, RNF44, RNF5, RNF6, RNF7, RNF8, RNFT1, RNFT1-DT, RNFT2, RNGTT, RNGTTP1, RNH1, RNLS, RNMT, RNPC3, RNPC3-DT, RNPC3P1, RNPEP, RNPEPL1,
RNPS1, RNU1-1, RNU1-103P, RNU1-108P, RNU1-109P, RNU1-114P, RNU1-119P, RNU1-124P, RNU1-125P, RNU1-130P, RNU1-131P, RNU1-132P, RNU1-134P, RNU1-136P, RNU1-138P, RNU1-141P, RNU1-142P, RNU1-146P, RNU1-148P, RNU1-151P, RNU1-155P, RNU1-17P, RNU1-19P, RNU1-2, RNU1-22P,
RNU1-23P, RNU1-32P, RNU1-38P, RNU1-43P, RNU1-47P, RNU1-52P, RNU1-55P, RNU1-58P, RNU1-5P, RNU1-63P, RNU1-64P, RNU1-6P, RNU1-70P, RNU1-74P, RNU1-75P, RNU1-76P, RNU1-78P, RNU1-7P, RNU1-89P, RNU1-8P, RNU1-93P, RNU105B, RNU105C, RNU11, RNU11-2P,
RNU11-3P, RNU11-5P, RNU11-6P, RNU12, RNU2-10P, RNU2-11P, RNU2-14P, RNU2-17P, RNU2-18P, RNU2-19P, RNU2-2, RNU2-23P, RNU2-25P, RNU2-30P, RNU2-31P, RNU2-32P, RNU2-33P, RNU2-36P, RNU2-37P, RNU2-39P, RNU2-42P, RNU2-46P, RNU2-49P, RNU2-4P, RNU2-52P,
RNU2-53P, RNU2-54P, RNU2-55P, RNU2-56P, RNU2-58P, RNU2-60P, RNU2-63P, RNU2-65P, RNU2-69P, RNU2-6P, RNU2-70P, RNU2-72P, RNU2-8P, RNU4-1, RNU4-10P, RNU4-12P, RNU4-15P, RNU4-2, RNU4-21P, RNU4-22P, RNU4-25P, RNU4-29P, RNU4-32P, RNU4-38P, RNU4-39P,
RNU4-40P, RNU4-41P, RNU4-42P, RNU4-46P, RNU4-48P, RNU4-49P, RNU4-51P, RNU4-52P, RNU4-56P, RNU4-58P, RNU4-59P, RNU4-60P, RNU4-63P, RNU4-66P, RNU4-67P, RNU4-68P, RNU4-70P, RNU4-72P, RNU4-73P, RNU4-75P, RNU4-77P, RNU4-80P, RNU4-83P, RNU4-84P, RNU4-86P,
RNU4-88P, RNU4-91P, RNU4-9P, RNU4ATAC, RNU4ATAC11P, RNU4ATAC13P, RNU4ATAC14P, RNU4ATAC16P, RNU4ATAC18P, RNU4ATAC4P, RNU4ATAC7P, RNU4ATAC9P, RNU5A-1, RNU5A-5P, RNU5A-7P, RNU5A-8P, RNU5B-1, RNU5B-4P, RNU5D-1, RNU5E-1, RNU5E-4P, RNU5E-6P, RNU5F-1, RNU5F-4P, RNU5F-7P,
RNU6-1, RNU6-1000P, RNU6-1001P, RNU6-1003P, RNU6-1004P, RNU6-1005P, RNU6-1008P, RNU6-1009P, RNU6-100P, RNU6-1010P, RNU6-1013P, RNU6-1017P, RNU6-101P, RNU6-1020P, RNU6-1021P, RNU6-1026P, RNU6-1028P, RNU6-1031P, RNU6-1034P, RNU6-1039P, RNU6-1043P, RNU6-1046P, RNU6-1047P, RNU6-104P, RNU6-1050P,
RNU6-1055P, RNU6-1062P, RNU6-1065P, RNU6-1067P, RNU6-1068P, RNU6-106P, RNU6-1079P, RNU6-107P, RNU6-1083P, RNU6-1084P, RNU6-1089P, RNU6-108P, RNU6-1094P, RNU6-1095P, RNU6-1096P, RNU6-1099P, RNU6-1105P, RNU6-1106P, RNU6-1107P, RNU6-1110P, RNU6-1111P, RNU6-1113P, RNU6-1115P, RNU6-1117P, RNU6-111P,
RNU6-1121P, RNU6-1128P, RNU6-112P, RNU6-1134P, RNU6-1148P, RNU6-1149P, RNU6-1158P, RNU6-1160P, RNU6-1161P, RNU6-1164P, RNU6-1165P, RNU6-1172P, RNU6-1175P, RNU6-1177P, RNU6-117P, RNU6-1180P, RNU6-1181P, RNU6-1187P, RNU6-1190P, RNU6-1194P, RNU6-1196P, RNU6-11P, RNU6-1201P, RNU6-1203P, RNU6-1204P,
RNU6-1205P, RNU6-1208P, RNU6-1209P, RNU6-120P, RNU6-1215P, RNU6-1216P, RNU6-1219P, RNU6-1220P, RNU6-1223P, RNU6-1224P, RNU6-1225P, RNU6-1226P, RNU6-1227P, RNU6-1228P, RNU6-122P, RNU6-1230P, RNU6-1231P, RNU6-1233P, RNU6-1234P, RNU6-1236P, RNU6-1238P, RNU6-1240P, RNU6-1241P, RNU6-1247P, RNU6-1248P,
RNU6-1251P, RNU6-1256P, RNU6-1262P, RNU6-1264P, RNU6-126P, RNU6-1271P, RNU6-1275P, RNU6-1276P, RNU6-1277P, RNU6-1279P, RNU6-1280P, RNU6-1281P, RNU6-1283P, RNU6-1287P, RNU6-1289P, RNU6-1294P, RNU6-1297P, RNU6-1298P, RNU6-129P, RNU6-1300P, RNU6-1301P, RNU6-1304P, RNU6-1305P, RNU6-1306P, RNU6-1307P,
RNU6-1309P, RNU6-1311P, RNU6-1316P, RNU6-131P, RNU6-1322P, RNU6-1324P, RNU6-1327P, RNU6-1328P, RNU6-132P, RNU6-1330P, RNU6-1331P, RNU6-1339P, RNU6-135P, RNU6-139P, RNU6-13P, RNU6-143P, RNU6-144P, RNU6-145P, RNU6-148P, RNU6-14P, RNU6-154P, RNU6-160P, RNU6-163P, RNU6-169P, RNU6-171P,
RNU6-174P, RNU6-176P, RNU6-178P, RNU6-180P, RNU6-185P, RNU6-188P, RNU6-189P, RNU6-190P, RNU6-194P, RNU6-197P, RNU6-199P, RNU6-2, RNU6-20P, RNU6-210P, RNU6-215P, RNU6-216P, RNU6-218P, RNU6-21P, RNU6-221P, RNU6-223P, RNU6-225P, RNU6-226P, RNU6-228P, RNU6-229P, RNU6-22P,
RNU6-230P, RNU6-236P, RNU6-237P, RNU6-239P, RNU6-242P, RNU6-243P, RNU6-246P, RNU6-24P, RNU6-254P, RNU6-257P, RNU6-25P, RNU6-260P, RNU6-262P, RNU6-263P, RNU6-264P, RNU6-268P, RNU6-269P, RNU6-26P, RNU6-270P, RNU6-272P, RNU6-275P, RNU6-276P, RNU6-277P, RNU6-279P, RNU6-281P,
RNU6-284P, RNU6-285P, RNU6-287P, RNU6-288P, RNU6-295P, RNU6-299P, RNU6-301P, RNU6-304P, RNU6-306P, RNU6-308P, RNU6-314P, RNU6-315P, RNU6-316P, RNU6-31P, RNU6-321P, RNU6-323P, RNU6-328P, RNU6-32P, RNU6-331P, RNU6-340P, RNU6-341P, RNU6-344P, RNU6-346P, RNU6-347P, RNU6-349P,
RNU6-351P, RNU6-359P, RNU6-360P, RNU6-361P, RNU6-362P, RNU6-363P, RNU6-365P, RNU6-366P, RNU6-369P, RNU6-36P, RNU6-370P, RNU6-371P, RNU6-375P, RNU6-377P, RNU6-378P, RNU6-380P, RNU6-387P, RNU6-38P, RNU6-390P, RNU6-393P, RNU6-394P, RNU6-395P, RNU6-398P, RNU6-39P, RNU6-403P,
RNU6-406P, RNU6-407P, RNU6-409P, RNU6-40P, RNU6-411P, RNU6-416P, RNU6-418P, RNU6-41P, RNU6-420P, RNU6-422P, RNU6-425P, RNU6-426P, RNU6-429P, RNU6-430P, RNU6-433P, RNU6-437P, RNU6-442P, RNU6-444P, RNU6-44P, RNU6-450P, RNU6-451P, RNU6-452P, RNU6-454P, RNU6-456P, RNU6-45P,
RNU6-463P, RNU6-464P, RNU6-466P, RNU6-470P, RNU6-478P, RNU6-47P, RNU6-482P, RNU6-484P, RNU6-487P, RNU6-492P, RNU6-494P, RNU6-497P, RNU6-502P, RNU6-509P, RNU6-513P, RNU6-514P, RNU6-518P, RNU6-522P, RNU6-524P, RNU6-525P, RNU6-529P, RNU6-532P, RNU6-534P, RNU6-535P, RNU6-536P,
RNU6-539P, RNU6-53P, RNU6-540P, RNU6-541P, RNU6-542P, RNU6-544P, RNU6-554P, RNU6-559P, RNU6-560P, RNU6-563P, RNU6-564P, RNU6-565P, RNU6-567P, RNU6-56P, RNU6-570P, RNU6-574P, RNU6-575P, RNU6-579P, RNU6-580P, RNU6-582P, RNU6-583P, RNU6-588P, RNU6-592P, RNU6-596P, RNU6-597P,
RNU6-600P, RNU6-601P, RNU6-605P, RNU6-606P, RNU6-607P, RNU6-615P, RNU6-623P, RNU6-626P, RNU6-627P, RNU6-628P, RNU6-638P, RNU6-63P, RNU6-640P, RNU6-643P, RNU6-644P, RNU6-645P, RNU6-646P, RNU6-647P, RNU6-653P, RNU6-657P, RNU6-661P, RNU6-665P, RNU6-666P, RNU6-670P, RNU6-672P,
RNU6-677P, RNU6-679P, RNU6-680P, RNU6-681P, RNU6-685P, RNU6-693P, RNU6-695P, RNU6-6P, RNU6-7, RNU6-703P, RNU6-707P, RNU6-709P, RNU6-710P, RNU6-712P, RNU6-716P, RNU6-718P, RNU6-71P, RNU6-722P, RNU6-724P, RNU6-726P, RNU6-728P, RNU6-729P, RNU6-730P, RNU6-732P, RNU6-733P,
RNU6-735P, RNU6-738P, RNU6-739P, RNU6-742P, RNU6-743P, RNU6-744P, RNU6-745P, RNU6-748P, RNU6-74P, RNU6-750P, RNU6-752P, RNU6-756P, RNU6-758P, RNU6-759P, RNU6-763P, RNU6-766P, RNU6-767P, RNU6-768P, RNU6-769P, RNU6-781P, RNU6-784P, RNU6-786P, RNU6-788P, RNU6-792P, RNU6-796P,
RNU6-797P, RNU6-799P, RNU6-8, RNU6-800P, RNU6-805P, RNU6-806P, RNU6-808P, RNU6-810P, RNU6-813P, RNU6-815P, RNU6-819P, RNU6-821P, RNU6-822P, RNU6-823P, RNU6-826P, RNU6-833P, RNU6-834P, RNU6-839P, RNU6-840P, RNU6-841P, RNU6-842P, RNU6-84P, RNU6-850P, RNU6-855P, RNU6-857P,
RNU6-859P, RNU6-861P, RNU6-862P, RNU6-863P, RNU6-867P, RNU6-869P, RNU6-871P, RNU6-874P, RNU6-875P, RNU6-878P, RNU6-87P, RNU6-882P, RNU6-883P, RNU6-884P, RNU6-88P, RNU6-890P, RNU6-899P, RNU6-89P, RNU6-9, RNU6-905P, RNU6-907P, RNU6-908P, RNU6-909P, RNU6-912P, RNU6-913P,
RNU6-917P, RNU6-919P, RNU6-920P, RNU6-921P, RNU6-923P, RNU6-925P, RNU6-926P, RNU6-927P, RNU6-928P, RNU6-929P, RNU6-92P, RNU6-930P, RNU6-933P, RNU6-936P, RNU6-937P, RNU6-940P, RNU6-943P, RNU6-944P, RNU6-945P, RNU6-946P, RNU6-947P, RNU6-94P, RNU6-951P, RNU6-952P, RNU6-954P,
RNU6-960P, RNU6-973P, RNU6-97P, RNU6-982P, RNU6-984P, RNU6-986P, RNU6-987P, RNU6-988P, RNU6-990P, RNU6-991P, RNU6-992P, RNU6-993P, RNU6-997P, RNU6-999P, RNU6ATAC, RNU6ATAC11P, RNU6ATAC16P, RNU6ATAC17P, RNU6ATAC18P, RNU6ATAC20P, RNU6ATAC22P, RNU6ATAC24P, RNU6ATAC27P, RNU6ATAC28P, RNU6ATAC2P,
RNU6ATAC30P, RNU6ATAC31P, RNU6ATAC32P, RNU6ATAC37P, RNU6ATAC38P, RNU6ATAC39P, RNU6ATAC40P, RNU6ATAC42P, RNU6ATAC4P, RNU6ATAC5P, RNU6ATAC7P, RNU6ATAC9P, RNU7-1, RNU7-102P, RNU7-103P, RNU7-10P, RNU7-110P, RNU7-111P, RNU7-113P, RNU7-116P, RNU7-11P, RNU7-124P, RNU7-127P, RNU7-128P, RNU7-129P,
RNU7-133P, RNU7-134P, RNU7-136P, RNU7-140P, RNU7-143P, RNU7-144P, RNU7-147P, RNU7-14P, RNU7-157P, RNU7-160P, RNU7-161P, RNU7-165P, RNU7-169P, RNU7-171P, RNU7-175P, RNU7-179P, RNU7-181P, RNU7-182P, RNU7-183P, RNU7-18P, RNU7-195P, RNU7-200P, RNU7-20P, RNU7-22P, RNU7-23P,
RNU7-25P, RNU7-26P, RNU7-27P, RNU7-2P, RNU7-30P, RNU7-34P, RNU7-38P, RNU7-3P, RNU7-42P, RNU7-43P, RNU7-46P, RNU7-47P, RNU7-4P, RNU7-50P, RNU7-52P, RNU7-54P, RNU7-57P, RNU7-60P, RNU7-61P, RNU7-67P, RNU7-68P, RNU7-6P, RNU7-70P, RNU7-75P, RNU7-79P,
RNU7-80P, RNU7-81P, RNU7-87P, RNU7-88P, RNU7-93P, RNU7-94P, RNU7-95P, RNU7-96P, RNVU1-1, RNVU1-14, RNVU1-15, RNVU1-18, RNVU1-19, RNVU1-2, RNVU1-21, RNVU1-22, RNVU1-23, RNVU1-26, RNVU1-27, RNVU1-28, RNVU1-2A, RNVU1-3, RNVU1-31, RNVU1-32, RNVU1-33,
RNVU1-34, RNVU1-4, RNVU1-6, RNVU1-7, RNY1, RNY1P10, RNY1P11, RNY1P13, RNY1P2, RNY1P3, RNY1P8, RNY1P9, RNY3, RNY3P11, RNY3P12, RNY3P15, RNY3P3, RNY3P9, RNY4, RNY4P14, RNY4P19, RNY4P20, RNY4P25, RNY4P27, RNY4P29,
RNY4P34, RO60, ROBO1, ROBO2, ROBO3, ROBO4, ROCK1, ROCK1P1, ROCK2, ROGDI, ROM1, ROMO1, ROPN1L, ROR1, ROR1-AS1, ROR2, RORA, RORA-AS1, RORA-AS2, RORB, RORC, ROS1, ROSSALIND, RP1, RP1L1,
RP2, RP9, RP9P, RPA1, RPA2, RPA3, RPAIN, RPAP1, RPAP2, RPAP3, RPE, RPE65, RPEL1, RPEP6, RPF1, RPF2, RPGR, RPGRIP1, RPGRIP1L, RPH3A, RPH3AL, RPH3AL-AS1, RPIA, RPL10, RPL10A,
RPL10AP12, RPL10AP2, RPL10AP4, RPL10AP6, RPL10AP7, RPL10L, RPL10P1, RPL10P13, RPL10P15, RPL10P17, RPL10P2, RPL10P3, RPL10P4, RPL10P5, RPL10P6, RPL10P7, RPL10P8, RPL11, RPL11P4, RPL11P5, RPL12, RPL12P12, RPL12P22, RPL12P24, RPL12P25,
RPL12P34, RPL12P36, RPL12P37, RPL12P45, RPL13, RPL13A, RPL13AP, RPL13AP11, RPL13AP14, RPL13AP17, RPL13AP18, RPL13AP2, RPL13AP20, RPL13AP21, RPL13AP22, RPL13AP27, RPL13AP3, RPL13AP6, RPL13P, RPL13P14, RPL13P2, RPL13P4, RPL13P5, RPL14, RPL14P3,
RPL14P4, RPL14P6, RPL15, RPL15P1, RPL15P11, RPL15P18, RPL17, RPL17-C18orf32, RPL17P12, RPL17P15, RPL17P16, RPL17P18, RPL17P2, RPL17P22, RPL17P23, RPL17P27, RPL17P3, RPL17P30, RPL17P32, RPL17P36, RPL17P37, RPL17P38, RPL17P4, RPL17P41, RPL17P43,
RPL17P50, RPL18, RPL18A, RPL18AP1, RPL18AP10, RPL18AP12, RPL18AP13, RPL18AP16, RPL18AP2, RPL18AP4, RPL18AP9, RPL18P10, RPL18P11, RPL18P2, RPL18P4, RPL19, RPL19P11, RPL19P14, RPL19P2, RPL19P20, RPL19P3, RPL19P4, RPL19P6, RPL21, RPL21P100,
RPL21P101, RPL21P109, RPL21P11, RPL21P116, RPL21P117, RPL21P122, RPL21P123, RPL21P128, RPL21P129, RPL21P133, RPL21P18, RPL21P19, RPL21P2, RPL21P25, RPL21P29, RPL21P34, RPL21P37, RPL21P39, RPL21P43, RPL21P49, RPL21P54, RPL21P55, RPL21P57, RPL21P64, RPL21P67,
RPL21P68, RPL21P7, RPL21P74, RPL21P75, RPL21P78, RPL21P81, RPL21P88, RPL21P9, RPL21P92, RPL21P95, RPL21P96, RPL21P99, RPL22, RPL22L1, RPL22P16, RPL22P19, RPL22P20, RPL22P3, RPL22P7, RPL23, RPL23A, RPL23AP1, RPL23AP11, RPL23AP15, RPL23AP18,
RPL23AP20, RPL23AP21, RPL23AP27, RPL23AP29, RPL23AP33, RPL23AP34, RPL23AP39, RPL23AP40, RPL23AP43, RPL23AP5, RPL23AP51, RPL23AP55, RPL23AP56, RPL23AP6, RPL23AP61, RPL23AP66, RPL23AP7, RPL23AP74, RPL23AP75, RPL23AP77, RPL23AP79, RPL23AP8, RPL23AP81, RPL23AP82, RPL23AP85,
RPL23AP90, RPL23AP92, RPL23P5, RPL23P6, RPL23P7, RPL23P8, RPL24, RPL24P2, RPL24P5, RPL24P6, RPL24P8, RPL24P9, RPL26, RPL26L1, RPL26L1-AS1, RPL26P10, RPL26P13, RPL26P20, RPL26P22, RPL26P28, RPL26P29, RPL26P3, RPL26P30, RPL26P31, RPL26P32,
RPL26P33, RPL26P4, RPL26P6, RPL26P8, RPL27, RPL27A, RPL27AP2, RPL27AP3, RPL27AP6, RPL27P3, RPL27P4, RPL27P5, RPL27P8, RPL27P9, RPL28, RPL28P2, RPL29, RPL29P2, RPL29P21, RPL29P34, RPL29P35, RPL3, RPL30, RPL30P1, RPL30P12,
RPL30P3, RPL30P5, RPL31, RPL31P10, RPL31P13, RPL31P14, RPL31P19, RPL31P20, RPL31P21, RPL31P22, RPL31P24, RPL31P25, RPL31P28, RPL31P29, RPL31P37, RPL31P41, RPL31P43, RPL31P46, RPL31P56, RPL31P57, RPL31P59, RPL31P6, RPL31P60, RPL31P61, RPL31P64,
RPL31P7, RPL32, RPL32P20, RPL32P23, RPL32P27, RPL32P3, RPL32P30, RPL32P32, RPL32P6, RPL34, RPL34-DT, RPL34P1, RPL34P10, RPL34P18, RPL34P20, RPL34P22, RPL34P23, RPL34P28, RPL34P35, RPL34P4, RPL34P5, RPL34P6, RPL35, RPL35A, RPL35AP,
RPL35AP12, RPL35AP14, RPL35AP17, RPL35AP26, RPL35AP29, RPL35AP3, RPL35AP37, RPL35AP6, RPL35P10, RPL35P5, RPL35P6, RPL36, RPL36A, RPL36A-HNRNPH2, RPL36AL, RPL36AP14, RPL36AP17, RPL36AP21, RPL36AP27, RPL36AP29, RPL36AP41, RPL36AP46, RPL36AP49, RPL36AP54, RPL36P11,
RPL36P15, RPL36P17, RPL36P20, RPL36P6, RPL36P7, RPL36P8, RPL37, RPL37A, RPL37A-DT, RPL37AP9, RPL37P1, RPL37P11, RPL37P12, RPL37P17, RPL37P19, RPL37P20, RPL37P21, RPL37P25, RPL37P5, RPL37P6, RPL37P9, RPL38, RPL39, RPL39L, RPL39P16,
RPL39P28, RPL3L, RPL3P2, RPL3P9, RPL4, RPL41, RPL4P1, RPL4P6, RPL5, RPL5P11, RPL5P14, RPL5P16, RPL5P21, RPL5P24, RPL5P25, RPL5P28, RPL5P32, RPL5P34, RPL5P6, RPL6, RPL6P13, RPL6P16, RPL6P22, RPL6P25, RPL6P27,
RPL6P28, RPL6P29, RPL6P3, RPL6P31, RPL6P5, RPL6P7, RPL7, RPL7A, RPL7AP11, RPL7AP12, RPL7AP15, RPL7AP17, RPL7AP19, RPL7AP20, RPL7AP22, RPL7AP24, RPL7AP29, RPL7AP31, RPL7AP32, RPL7AP34, RPL7AP36, RPL7AP40, RPL7AP42, RPL7AP47, RPL7AP5,
RPL7AP50, RPL7AP51, RPL7AP54, RPL7AP60, RPL7AP62, RPL7AP63, RPL7AP64, RPL7AP65, RPL7AP70, RPL7AP74, RPL7AP75, RPL7AP77, RPL7AP79, RPL7AP8, RPL7AP80, RPL7AP81, RPL7AP82, RPL7AP83, RPL7L1, RPL7L1P21, RPL7L1P8, RPL7P12, RPL7P13, RPL7P18, RPL7P24,
RPL7P25, RPL7P29, RPL7P3, RPL7P30, RPL7P4, RPL7P50, RPL7P6, RPL7P60, RPL7P7, RPL7P9, RPL8, RPL8P3, RPL8P4, RPL8P5, RPL9, RPL9P10, RPL9P11, RPL9P12, RPL9P13, RPL9P14, RPL9P15, RPL9P17, RPL9P20, RPL9P22, RPL9P24,
RPL9P25, RPL9P27, RPL9P3, RPL9P30, RPL9P32, RPLP0, RPLP0P10, RPLP0P12, RPLP0P2, RPLP0P5, RPLP1, RPLP1P13, RPLP1P9, RPLP2, RPLP2P4, RPN1, RPN2, RPP14, RPP21, RPP25, RPP25L, RPP30, RPP38, RPP38-DT, RPP40,
RPPH1, RPPH1-2P, RPRD1A, RPRD1B, RPRD2, RPRM, RPRML, RPS10, RPS10-NUDT3, RPS10P13, RPS10P2, RPS10P22, RPS10P26, RPS10P31, RPS10P4, RPS10P6, RPS10P9, RPS11, RPS11P2, RPS12, RPS12P10, RPS12P12, RPS12P13, RPS12P15, RPS12P17
